GO term: protein-DNA covalent cross-linking repair
Species: Schizosaccharomyces pombe
Database: Gene Ontology annotations
Description: The removal of covalent cross-link between DNA and a protein.
Identifier: GO:0106300
Synonyms: resolution of protein-DNA covalent cross-linking
Parent terms: is a DNA repair
Aspect: biological process
Evidence codes: ISO sequence orthology

Genes annotated directly (2):
- wss1 (DNA repair WLM domain metallopeptidase Wss1): involved in, ISO
- SPOM_SPBC19G7.04 (protein-DNA covalent cross-linking repair protein): involved in, ISO
